Organism: Danio rerio
Source: Alliance of Genome Resources curated wild-type expression
Aspect: zebrafish anatomy

Genes expressed here (10):
- dcc (DCC netrin 1 receptor): (Pharyngula:Prim-5, RNA in situ) PMID:22003409
- dscama (DS cell adhesion molecule a): (Pharyngula:Prim-5, RNA in situ) PMID:22003409
- inab (internexin neuronal intermediate filament protein, alpha b): (Pharyngula:Prim-5, RNA in situ) PMID:24533123; (Segmentation:14-19 somites, RNA in situ) PMID:24533123
- irx3a (iroquois homeobox 3a): (Segmentation:14-19 somites, RNA in situ) PMID:15580554
- isl2a (ISL LIM homeobox 2a): (Segmentation:20-25 somites, RNA in situ) PMID:19425111; (Segmentation:20-25 somites, RNA in situ) PMID:20167579; 9 more
- lhx3 (LIM homeobox 3): (Segmentation:14-19 somites, RNA in situ) PMID:8575312
- mnx1: (Segmentation:20-25 somites, RNA in situ) PMID:23122226; (Segmentation:26+ somites, RNA in situ) PMID:23122226; 4 more
- mnx2a: (Segmentation:10-13 somites, RNA in situ) PMID:23122226; (Segmentation:14-19 somites, RNA in situ) PMID:23122226; 3 more
- mnx2b: (Segmentation:10-13 somites, RNA in situ) PMID:23122226; (Segmentation:14-19 somites, RNA in situ) PMID:23122226
- olig2 (oligodendrocyte lineage transcription factor 2): (Segmentation:20-25 somites, RNA in situ) PMID:19425111

Structure: VaP motor neuron
A primary motor neuron of the spinal cord. This cell is present in slightly less than half of the trunk hemisegments. Additionally, this cell has at least 2 different fates: it may become a primary motoneuron and arborize in an exclusive muscle territory, or it may die during embryonic development.
Identifier: ZFA:0005181
Synonyms: variable primary motoneuron
Parent terms: is a primary motor neuron
